Organism: Homo sapiens
Source: MSigDB 2026.2.Hs, GO biological process

Members (211):
ELANE, MIA3, ASCL2, MIR128-1, C3AR1, ITGB3, CX3CL1, P4HB, MSN, THBS1, CSF1, ABL2, PLCB1, IL23A, GREM1, ANO6, BMP5, CCR7, MSTN, DDT, EMILIN1, OXSR1, TNFRSF18, FUT7, FUT4,
DOCK8, CD200, CCR6, MCU, TIRAP, CXCL8, LYVE1, RARRES2, PDGFD, GCSAM, BCR, NBL1, LGALS9B, DAPK2, P2RY12, CCL4, CALR, JAM2, CCN3, CCR1, EDN2, PTGER4, HMGB1, ABL1, IL6,
CCL8, RHOA, MIR146A, TNFAIP6, PLA2G7, TMEM102, GCSAML, BDKRB1, STAP1, DEFB124, ITGA2B, RAC1, SPN, AGER, PADI2, STK39, TGFB1, MYO1F, MAPK1, SLAMF8, MIR223, MADCAM1, S100A7, RIPOR2, XCL1,
DPP4, CSF1R, NCKAP1L, LGALS9, MDK, RTN4, S100A14, ST3GAL4, TNFSF18, MRGPRX2, RIPK3, IL6R, VEGFD, CCL3, AIRE, LGALS9C, KLRC4-KLRK1, STK10, C5, PLVAP, MOSPD2, TREM2, FADD, ADAM8, IL33,
MIR24-1, AKIRIN1, ZNF580, RAC2, CCL21, TNFRSF14, MIF, CD81, ITGA4, IL27RA, CHST2, CXCL12, JAM3, CCL1, CCL20, NEDD9, CXCL13, DSG4, F7, IL34, ITGA2, HMOX1, VEGFC, CD69, SLC8B1,
BST1, CD47, VEGFA, CX3CR1, SPI1, PERP, WNK1, PTK2B, PTK2, EDN1, WASL, DEFB131A, LRCH1, VEGFB, SERPINE1, CCL25, TNF, XG, RIN3, PYCARD, C5AR1, CXCL10, EDN3, THBS4, HOXA7,
CCL28, ADAM17, LGALS3, MICOS10-NBL1, ADTRP, DNM1L, KLRK1, SELP, CD74, ANXA1, APP, CCL19, MTUS1, CCL2, LGMN, ICAM1, MAPK3, GPR15LG, CD200R1, MMP14, SELE, MPP1, GDF15, CCL7, P2RX4,
LYN, SLIT2, DUSP1, SPNS2, CHST4, PGF, GCNT1, CD300A, IL12A, AKT1, C1QBP, WNT5A, ADAM10, SWAP70, TRPV4, GAS6, C5AR2, PTN, CD99, CXCL17, CD9, CXCR3, CAMK1D, AIF1, CCL5,
NINJ1, TACR1, CCR2, ZP3, FPR2, APOD, THY1, CMKLR1, FUT9, CREB3, F2RL1

Set: GOBP_REGULATION_OF_LEUKOCYTE_MIGRATION
regulation of leukocyte migration
Exact source: GO:0002685
